microRNA set: GO0051901 positive regulation of mitochondrial depolarization
Species: Homo sapiens
Database: miEAA, miRWalk GO mature

microRNAs (6):
- hsa-miR-150-5p
- hsa-miR-16-5p
- hsa-mir-186
- hsa-miR-186-5p
- hsa-miR-30a-5p
- hsa-miR-374b-5p
